FYPO:0010003
Schizosaccharomyces pombe, PomBase single-locus phenotype annotations

Identifier: FYPO:0010003

Genes whose perturbation gives this phenotype (1):
- mei2 (RNA-binding protein Mei2): mei2-F239A-NLS (fusion_or_chimera, Not assayed or wild type, microscopy) PMID:41298081
